# RMGI

Organism: Homo sapiens
Source: Harmonizome dataset CCLE Cell Line Gene Mutation Profiles
Set type: cell line
Association: gene-cell line associations by mutation of gene in cell line
Measurement: gene mutation by hybrid capture sequencing

Human tumor cell line from ovarian mesonephroid adenocarcinoma. (BRENDA Tissue and Enzyme Source Ontology, BTO_0004930)

Genes (58):
ALPK1, TRIM33, AAK1, CHRNA5, MYO3B, FBN2, PBK, WDHD1, CXCL12, CSPP1, NCAM1, EP300, WNK2, ADAMTSL3, PSEN1, SCD5, NPRL2, AURKC, SIRT1, PDE4DIP, MASTL, MAP3K14, KDR, PRKDC, NR1H2,
TLR3, PCNA, NCKIPSD, BCL10, MECOM, TAF1L, TRPS1, CLTCL1, FGFR3, PML, CDK18, ITPR2, NPR1, ALPK2, RPS6KL1, VEGFC, ROBO2, SERPINB4, ATIC, MAP3K4, AKAP12, PAX3, WNK3, DMPK, CCNT1,
ASPH, ETV1, PIK3C2G, KMT2C, GNAS, MAML3, MAP3K1, RRM2
